Organism: Homo sapiens
Source: Enrichr library Rummagene transcription factors
Set type: gene sets mined from supplementary tables of open-access papers
Resource: https://rummagene.com/

Genes (275):
BAG1, ID4, AADAT, IDH3A, ITGB1BP1, PPFIA3, GSTT2, CKMT1A, SCFD1, CKMT1B, ATP2B4, CLCN3, KRT19, HMGCR, CARMIL1, PRKCD, PACSIN2, DLD, HEYL, SPRED1, ZNF506, COPB2, YWHAQ, MYO10, COX15,
OAF, TCTN3, S100A9, SLC25A52, CASK, DUT, PDHB, ZNF486, WSB2, KIF3A, ACBD5, HAS3, MYPOP, DLGAP5, RRM2B, PDE4B, CALHM2, HMMR, MICOS10, SLC44A2, PDLIM2, MINDY2, SPDEF, TRIM34, VAMP3,
PRX, ATPAF1, ZNF106, RHOBTB2, CRIPT, CNOT6, CNEP1R1, FAS, ASPH, MBNL1, GXYLT2, LPGAT1, PGPEP1, TCEAL1, RASGEF1A, GDI2, CCNI, JUP, PDK4, FECH, PSMD2, NSF, DERPC, SNX27, ABLIM1,
CNTNAP3B, ZNF184, ROR1, PGAM1, DIO2, MCHR1, ZCCHC24, PARL, MIDEAS, ZNF735, RPP14, LIPA, PRKAR1A, SDHB, DPYSL3, ETV6, GMIP, ZNF395, ENTPD7, SBNO1, ARHGEF3, TRERF1, ANKMY2, TMEM14A, APAF1,
AKR1B15, TCTN2, PAIP2B, PC, SEC23A, RBBP9, OGDH, COTL1, SIN3A, PFKFB2, AGMAT, FAM81A, EPB41L1, LRIG3, ZNF709, PTPN9, B3GNT5, ARFGEF1, WBP1L, TFIP11, EXOSC6, DPP4, BICRAL, MRPL43, APC,
EEIG1, PTTG3P, CSK, CALM3, AS3MT, SLC25A51, TRIM16L, ZNF679, SEMA5A, ZDHHC4, ID3, ARHGAP18, REST, NIPSNAP1, RBM24, PLCE1, FAM117A, SPRY2, ZNF217, CCNDBP1, CPNE3, MYO5A, NXT2, KLHL7, CAPRIN1,
BCL7C, ELP4, MAGED2, PGAM4, NCOA7, SOCS6, CEP70, ZSCAN5B, ZSCAN5DP, ELOVL6, TENT4B, SLC38A4, THOC5, ALDH3B1, CORO2A, GPI, NDUFS1, ZNF722, SERPINB9, ERCC6, CHTF8, TSC22D3, IPO8, NRTN, EFCAB6,
ISCA2, OMA1, PTTG2, FBLIM1, ETV4, APPL1, UBE2I, SLC5A5, SLC2A12, AK4, HEXIM2, EFR3B, ZSCAN5C, EXOC6, SORL1, AHCYL1, SUFU, TCF7L2, DHX32, LRRC28, AK4P3, ETFA, CCDC32, CNTNAP3C, L2HGDH,
INPP5F, CHD9, PDHA1, POLR2C, ASCC1, ETV5, GCNT1, NDUFA8, MCCC2, DHX57, TOP2B, ABAT, NADK2, EDC3, TGFB3, TNFRSF21, PTTG1, PKM, CREB3L3, SKAP2, RPP30, SOX4, CNTNAP3, BORCS7, CNP,
MAPRE2, GNPTAB, CITED2, NUDT7, ALAS1, ALDH3A2, GRK5, ITGA6, NUAK2, NR2F2, GNE, AKR1B10, PPP6R3, TBL1X, DUSP10, ZYG11B, TRIM16, TRUB1, GSTT2B, IDH1, DZIP3, FANK1, KDM1B, DNAJA2, ZBTB10,
AGO1, CCNG1, ARHGAP19, NRG1, EEIG2, NHSL3, PFN1, CRABP2, PBX1, PPARG, ZKSCAN2, HIBCH, NUDT17, WNT5A, TBL1Y, PPP3CA, CLCN5, RAPGEF3, CRISPLD2, SULT2B1, GLCE, ROBO1, SDHD, ZSCAN5A, IK

Gene set: PMC5195898-NIHMS825571-supplement-6.xlsx-Sheet1-267 CIC Response Genes CIC
Study: PMC5195898
